# SAS

Organism: Homo sapiens
Source: Harmonizome dataset COSMIC Cell Line Gene Mutation Profiles
Set type: cell line
Association: gene-cell line associations by mutation of gene in cell line
Measurement: gene mutation by data aggregation

A immortal human tongue-derived cell line cell that has the characteristics: Human cell line derived from tongue cancer. Squamous cell carcinoma. TKG0470(Deposited from Tohoku Univ.). (Cell Line Ontology, CLO_0051568)

Genes (646):
SIL1 CCDC121 TAP1 SACK1A SLC5A1 ERICH1 SPATA31F1 DSG1 PAM ATP8B3 VSTM4 THUMPD2 HHIPL1 POM121C RAD51D POM121L4P SLC39A1 CPNE2 GDF10 NAT10 SHANK1 YBX1 DCHS1 PTPRZ1 H19
CEP68 HSP90AA1 OR6B1 RFX8 ITGB2 NCOR2 DSG4 MMUT TTC7A OR51Q1 ZNF707 SORBS1 CYP11B1 RPS6KB2 SPRY2 TATDN2 NFATC2 ZC3HC1 GOLGA2 SORBS3 NUCLEOLIN KAZN MEF2C IL12A TP53
SPAG1 MAN1A2 PMPCA STMN4 ADAMTS4 CCDC144A CAMTA1 SERPINA10 FASN PNMA5 ZNF630 ZKSCAN4 SNX19 MKRN3 ITM2A FMO1 RASAL1 PEX1 SEC16A PRKD3 SLC7A11 KIDINS220 NOL4 KCND2 POTEE
DNAH10 CSTF2 RXFP2 GRID1 PLCE1 DACH1 SYNRG CRYBG1 DOCK6 SLC4A9 BOD1L1 TRO TMEM45A ANO1 SGO1 PTGES2 ZNF678 ZRSR2 CACNA1B ZNF827 WRN ADNP2 KCNIP3 CFHR5 DDX12P
MED4 TRIM45 LIPE ARHGAP21 RADIL TUBGCP6 EPHA6 COL4A5 MTUS2 TONSL TG CSMD3 CWF19L1 ADAM15 HYDIN IFT38 POP1 TET3 DNAJB2 ADSS1 CADPS2 ZNF410 VPS13A ZNF471 UNC5CL
CSDE1 PTPRB TRAF1 COPS6 CLEC18B PLEKHH1 GTF3C1 SLAMF1 LHX4 GAL3ST4 DHRS7 PRDM9 ADGRD1 TBX10 ABCA3 ATAD2B KCNC3 PKD1L3 SRRM2 ZDHHC11 MACF1 RTEL1 STEAP1B DCAF6 ERICH6
NRP1 APOBEC3B DNAH1 UTP20 SRSF11 NOTCH2 MAP1S PEG3 BRWD3 MPHOSPH6 CTAGE1 TUT7 USP6 PLEKHN1 DST MX2 KCNK16 ERBB4 SSB TLL1 DEFB136 BPIFB2 SUZ12 ZNF98 RSPH1
HLA-A AK9 OR8J1 RAPSN DOCK11 ZNF17 SRRM4 USH2A ZFHX4 INMT PALD1 USP35 TULP4 GRM5 ZMYND12 STPG1 IL1RN STK33 TCHH PTPRM MTHFR C1QBP ACOX3 RPGRIP1L DACH2
PLCG2 OR5J2 PXDNL BAZ1A USH1C SYNE1 NUP107 TSHZ2 PSME4 ALDOA TANC2 AUTS2 SAR1A TCEA2 MYH1 DIP2C ATP10B PPARGC1A NDRG1 STS L2HGDH DNAH5 NEK2 ACVRL1 NPFFR2
MET SPATA7 ADAM22 KLHL10 VPS13B MYO3B POLD2 SANBR MTMR8 IQCE TP53TG1 ATOSA AIM2 FLG FBRS SGSM2 TBC1D8 MUC5AC FMOD BDP1 SCN1A CALN1 GAL3ST3 CFAP53 GBP7
GHRL KIF20B GFAP NCAN CSE1L ZNF682 LRP1B KRT2 GRM8 MCOLN2 MAPT MATN3 PPRC1 OR11G2 PKN3 P2RY10 TRIM48 PLCXD3 PDIA4 SLC25A26 CDC5L ADAMTS8 ASPM MCM2 SMAD7
IL1R1 UNC79 ISCA1 OR5P3 ZZZ3 F8 LSM10 UROC1 MYBPC2 GALNT17 ELP5 EML2 QTGAL ZNF836 OVOL2 LTK GRIN2A HERC6 COPS2 NOTCH1 SLC2A1 CELSR1 MAP2K7 CGNL1 VPS54
SEMA5A NMT2 KIAA1958 CADM4 TAF1 FAM135B ADPGK SMTNL1 HSPB2 NLRP8 COL6A6 DMD PLXNA1 PPP2R2C ORM2 HSPA12B CAMTA2 LGI3 ABHD3 SEMA3D PIGG FAM163B TPTE FBN2 HNRNPLL
KRTAP4-3 ZNF860 RIMS2 TRIM16L SLC67A1 RBMXL2 TRIM51 TASOR PTPRO CHD5 CCL4L1 FAM120B PKD1L1 IFT54 LRTM2 SPPL2C PLD3 C2CD3 CRY1 GSTM2 HDAC1 CPEB1 TRPM6 PTBP1 PLS1
DHX57 TGFBR3 DNAJA1P5 CELF6 ANOS1 PDE4DIP FLNB TBX2 NID1 NIT2 HCLS1 SYCP2 PHF2 CYFIP2 SIKE1 SEC14L3 SETD5 LMBR1 TNS4 ADCK1 PCNT KCND3 AP1G1 CASR PSD4
DNAH17 RPIA RRP1 RUFY1 PPEF2 FAM186B CASP8 SMG1 SRPX2 EML6 VEPH1 CD109 NUTM2G TTC39A PCLO KCTD9 ANKS6 PHF19 PKD1 GIMAP1 NYNRIN CCDC69 ABCA4 BPIFC PGR
OR52N4 IP6K3 SLC1A5 ARHGAP4 GPR171 SLC25A12 PHLDB2 OR52A4P NTN3 GOLGA6L2 ZNF709 CAPN5 SPTA1 PLAU CHCHD3 MUC5B GCC2 INHA GNAS TMEM168 GPR25 DPEP3 ZHX2 DYNC2I1 PLOD3
SHCBP1L SLC25A38 ZNF746 WDR70 PPP1R13B ZNF554 ZNF687 SULF2 HEATR1 GSPT1 TBCB SHROOM2 ZNF799 SETDB1 UBE2C CWC22 MTARC2 GOLGA8A ACLY LPIN1 ALPK3 DOCK10 MAGEB18 AKAP11 ZNF175
GIPR KRTAP5-10 CSF3 GSPT2 EPHX2 BRICD5 AZU1 LRRK1 NLRP14 TMEM67 TATDN3 ABHD14A NR0B1 TANC1 IGSF3 DIPK1B RNF43 SETX WDR33 ASB15 ITGA11 CSMD2 AGPAT3 WDR91 ZNF613
HIPK2 UACA NLRP9 SLC16A14 KIAA1549 ZNF292 TOM1 CLU LUC7L3 RAPGEF1 VMP1 NNT LUZP2 GABBR1 FBP2 COL17A1 WIPI2 PRODH ABCC6 ZNF492 KCNV1 UBQLN3 MRGPRX3 EPPK1 SSH2
DUOXA1 KCTD7 TUBB8 HSD17B7 SRSF10 ADGRV1 RBBP7 PALB2 CDH23 RAI1 SETD1B CACNA1F CBX7 CUBN TAS1R3 ZSCAN18 LRP2 PRAMEF22 MYO7A LTBP2 TNK2 PI15 MARF1 CBX2 CRTC3
NEK4 NOS2 ZNF484 GLUD2 FER1L5 ADHFE1 MECP2 ENTREP1 ALDH1A2 ITGB7 B4GALT5 ZDBF2 DCDC2B ALDOB TRPM3 LRRC25 SLC10A5 BCAT2 ZNF676 HDC MYH7B GH2 DNMT1 NKX2-3 SEH1L
ZIM2 HS3ST3A1 NFIA CFTR MSMO1 GRID2IP UCMA PDE10A CENPO AHNAK2 PAK6 BCAS3 FGF22 KLK8 CFAP45 CA4 KIR2DL4 CFHR3 TRIM7 ZC3H4 DGKI COL14A1 FMN1 CLCN7 LMOD1
UPRT NUF2 LINGO1 NECAB2 HLA-C PEAR1 CETP USP20 ABI3BP PWWP2B ASB12 LGR6 RAP1GAP SNTN BAG5 BTBD16 NEB ZNF417 MEX3D MARCHF10 CAMSAP1 CEP104 KRT81 TMCO4 IBTK
KCNA5 HTR5A ARL6IP6 INTS11 TECTB CLNK PARD3B SF1 HKDC1 RELT PRKD1 SFSWAP MAN2A1 ST7L DPYSL3 WFDC6 ADGRG4 FNDC1 PTPRU SOX17 MUC17 MUC4 KCNH7 CORIN SLCO1B1
FGFR2 ENTPD7 KIAA0232 CRELD1 WNK3 ATN1 MYB ITPR2 CDSN SPG11 CILP2 ATP13A4 KLHL29 PLSCR5 CFLAR CANX ZNF804B CFAP70 SPATA16 GAS6 THSD7A
